Compound: chlorprothixene
Species: Homo sapiens
Database: DSigDB
Evidence: approved drug, PubChem bioassay activity

Targets (13):
- DRD5 (dopamine receptor D5): Ki 0.009 uM
- CHRM5 (cholinergic receptor muscarinic 5)
- CHRM4 (cholinergic receptor muscarinic 4)
- DRD2 (dopamine receptor D2): Ki 0.00296 uM
- HRH1 (histamine receptor H1): IC50 0.001 uM; Ki 0.00375 uM
- HTR2C (5-hydroxytryptamine receptor 2C)
- DRD1 (dopamine receptor D1): Ki 0.018 uM
- HTR2A (5-hydroxytryptamine receptor 2A)
- DRD3 (dopamine receptor D3): Ki 0.00456 uM
- IL1B (interleukin 1 beta)
- CHRM1 (cholinergic receptor muscarinic 1)
- TDP1 (tyrosyl-DNA phosphodiesterase 1): Potency 29.0929 uM
- RGS4 (regulator of G protein signaling 4)
